Organism: Homo sapiens
Source: Alliance of Genome Resources disease annotations
Evidence codes: IAGP association of genotype and phenotype

Associated genes (1):
- HNF1B (HNF1 homeobox B): implicated, IAGP

Disease: renal cysts and diabetes syndrome
A maturity-onset diabetes of the young characterized by abnormal renal development resuting in non-diabetic kidney disease and diabetes that has material basis in mutation in the HNF1B gene on chromosome 17q12.
Identifier: DOID:0111101
Synonyms: ADTKD3; atypical familial juvenile hyperuricemic nephropathy; atypical FJHN; CAKUT WITH DIABETES; CONGENITAL ANOMALIES OF THE KIDNEY AND URINARY TRACT WITH DIABETES; familial hypoplastic glomerulocystic kidney
Parent terms: is a maturity-onset diabetes of the young; is a autosomal dominant tubulointerstitial kidney disease; is a cystic kidney disease; is a central nervous system disease
